PD181548
Homo sapiens, Probes & Drugs

Targets (6):
- ADRA1D (adrenoceptor alpha 1D): biochemical pActivity 6.41
- ADRA2B (adrenoceptor alpha 2B): biochemical pActivity 5.83
- ADRA2A (adrenoceptor alpha 2A): biochemical pActivity 5.83
- ADRA1B (adrenoceptor alpha 1B): biochemical pActivity 6.41
- ADRA2C (adrenoceptor alpha 2C): biochemical pActivity 5.83
- ADRA1A (adrenoceptor alpha 1A): biochemical pActivity 6.41
